Organism: Drosophila melanogaster
Source: Alliance of Genome Resources disease annotations
Evidence codes: IEA electronic annotation

Associated genes (1):
- up (upheld): implicated via orthology, IEA based on TNNT2 (Hsa), Tnnt2 (Mmu)

Disease: dilated cardiomyopathy 1D
A dilated cardiomyopathy that has material basis in mutation in the TNNT2 gene on chromosome 1q32.
Identifier: DOID:0110426
Synonyms: CMD1D
Parent terms: is a autosomal dominant disease; is a dilated cardiomyopathy
